Organism: Rattus norvegicus
Source: Gene Ontology annotations
Aspect: molecular function
Evidence codes: IEA electronic annotation; ISO sequence orthology; ISS sequence or structural similarity

Genes annotated directly (10):
- Brd1 (bromodomain containing 1): contributes to, IEA; ISO
- Gtf3c4 (general transcription factor IIIC subunit 4): enables, IEA; ISO
- Kat6b (lysine acetyltransferase 6B): enables, IEA; ISO
- Jade2 (jade family PHD finger 2): contributes to, ISO
- Ing4 (inhibitor of growth family, member 4): contributes to, IEA; ISO
- Jade1 (jade family PHD finger 1): contributes to, ISO
- Kat6a (lysine acetyltransferase 6A): enables, ISS; IEA; ISO
- Brpf3 (bromodomain and PHD finger containing, 3): contributes to, IEA; ISO
- Meaf6 (MYST/Esa1-associated factor 6): contributes to, ISO
- Kat7 (lysine acetyltransferase 7): enables, ISS; IEA; ISO

GO term: histone H3K14 acetyltransferase activity
Catalysis of the reaction: acetyl-CoA + histone H3 L-lysine (position 14) = CoA + histone H3 N6-acetyl-L-lysine (position 14).
Identifier: GO:0036408
Synonyms: histone acetylase activity (H3-K14 specific); histone acetyltransferase activity (H3-K14 specific); histone H3-K14 acetyltransferase activity; histone lysine N-acetyltransferase activity (H3-K14 specific)
Parent terms: is a histone H3 acetyltransferase activity
